Organism: Rattus norvegicus
Source: Rat Genome Database disease ontology annotations
Evidence codes: ISO sequence orthology

Genes annotated directly (2):
- Duox2 (dual oxidase 2): treatment, ISO PMID:29133347
- Mir155 (microRNA 155): ISO PMID:28319200

Disease: cholera
A primary bacterial infectious disease that is described as an acute, diarrheal illness caused by infection of the intestine with the bacterium Vibrio cholerae, which is characterized by profuse watery diarrhea, vomiting, leg cramps, circulatory collapse and shock.
Identifier: DOID:1498
Synonyms: cholera due to Vibrio cholerae; choleras; cholera - Vibrio cholerae; Vibrio cholerae
Parent terms: is a primary bacterial infectious disease; is a Vibrio Infections
